microRNA set: fatty acid oxidation (GO:0019395)
Species: Homo sapiens
Database: miEAA, GO Annotations indirect mature

microRNAs (222):
hsa-miR-202-3p, hsa-miR-6776-5p, hsa-miR-520h, hsa-miR-892b, hsa-miR-153-5p, hsa-miR-4432, hsa-miR-4768-5p, hsa-miR-6769b-5p, hsa-miR-6768-3p, hsa-miR-450a-1-3p, hsa-miR-425-3p, hsa-miR-6811-3p, hsa-miR-1910-3p, hsa-miR-940, hsa-miR-302c-3p, hsa-miR-186-5p, hsa-miR-4311, hsa-miR-106a-5p, hsa-miR-6134, hsa-miR-6849-3p, hsa-miR-4696, hsa-miR-4797-3p, hsa-miR-93-5p, hsa-miR-1247-3p, hsa-miR-5196-5p,
hsa-miR-6840-3p, hsa-miR-6516-3p, hsa-miR-186-3p, hsa-miR-6799-5p, hsa-miR-6748-5p, hsa-miR-4747-5p, hsa-miR-636, hsa-miR-4649-3p, hsa-miR-520b-3p, hsa-miR-130a-3p, hsa-miR-8485, hsa-miR-501-5p, hsa-miR-6780a-5p, hsa-miR-3121-5p, hsa-miR-342-3p, hsa-miR-20b-5p, hsa-miR-195-5p, hsa-miR-4775, hsa-miR-4665-3p, hsa-miR-30b-3p, hsa-miR-185-5p, hsa-let-7c-5p, hsa-miR-485-5p, hsa-miR-3689a-3p, hsa-miR-6885-5p,
hsa-let-7e-5p, hsa-miR-203a-3p, hsa-miR-92b-5p, hsa-miR-339-5p, hsa-miR-3919, hsa-miR-3124-3p, hsa-miR-4483, hsa-let-7a-5p, hsa-miR-520f-3p, hsa-miR-3689c, hsa-miR-6756-5p, hsa-miR-5011-5p, hsa-miR-362-3p, hsa-miR-363-5p, hsa-miR-24-3p, hsa-miR-603, hsa-miR-491-5p, hsa-miR-8064, hsa-miR-17-5p, hsa-miR-106b-5p, hsa-miR-6809-3p, hsa-miR-6796-5p, hsa-miR-3928-5p, hsa-miR-4433a-3p, hsa-miR-4264,
hsa-miR-942-5p, hsa-miR-335-5p, hsa-miR-6788-3p, hsa-miR-3119, hsa-miR-378a-5p, hsa-miR-4284, hsa-miR-3689b-3p, hsa-miR-124-3p, hsa-miR-4524b-3p, hsa-miR-216a-5p, hsa-miR-3122, hsa-miR-5004-3p, hsa-miR-130b-3p, hsa-miR-375-3p, hsa-miR-4753-5p, hsa-miR-155-5p, hsa-miR-1277-5p, hsa-miR-30c-1-3p, hsa-miR-421, hsa-miR-619-5p, hsa-miR-7106-5p, hsa-miR-30c-2-3p, hsa-miR-214-5p, hsa-miR-6514-3p, hsa-miR-549a-3p,
hsa-miR-1827, hsa-miR-6806-3p, hsa-miR-302b-3p, hsa-miR-4458, hsa-miR-16-5p, hsa-miR-6807-5p, hsa-miR-520a-3p, hsa-miR-4472, hsa-let-7i-5p, hsa-miR-4474-3p, hsa-miR-4722-5p, hsa-miR-3658, hsa-miR-15a-5p, hsa-miR-548s, hsa-miR-7107-5p, hsa-miR-887-5p, hsa-miR-6501-3p, hsa-miR-6887-5p, hsa-miR-6511a-5p, hsa-miR-4728-5p, hsa-miR-7855-5p, hsa-miR-6833-3p, hsa-miR-3926, hsa-miR-4789-3p, hsa-miR-520d-3p,
hsa-miR-6742-3p, hsa-miR-6787-3p, hsa-miR-302d-3p, hsa-miR-665, hsa-miR-4500, hsa-miR-3612, hsa-miR-149-3p, hsa-miR-6808-5p, hsa-miR-302e, hsa-miR-19b-3p, hsa-let-7f-5p, hsa-miR-190a-3p, hsa-miR-328-5p, hsa-miR-20a-5p, hsa-miR-615-3p, hsa-miR-6720-5p, hsa-miR-3130-3p, hsa-let-7b-5p, hsa-miR-383-3p, hsa-miR-1236-3p, hsa-miR-373-3p, hsa-miR-650, hsa-miR-23a-3p, hsa-miR-4668-5p, hsa-miR-1234-3p,
hsa-miR-127-5p, hsa-miR-455-3p, hsa-miR-6788-5p, hsa-miR-6795-5p, hsa-miR-3941, hsa-miR-6766-5p, hsa-miR-98-5p, hsa-miR-7109-5p, hsa-miR-6769a-5p, hsa-miR-3065-3p, hsa-miR-219b-3p, hsa-miR-451b, hsa-miR-548c-3p, hsa-miR-6516-5p, hsa-miR-520g-3p, hsa-miR-4704-3p, hsa-miR-6771-3p, hsa-miR-5585-3p, hsa-miR-6778-3p, hsa-miR-6512-3p, hsa-miR-4717-5p, hsa-miR-519d-3p, hsa-miR-3190-5p, hsa-miR-7977, hsa-miR-6515-3p,
hsa-miR-4447, hsa-miR-6083, hsa-miR-485-3p, hsa-miR-3613-3p, hsa-miR-3123, hsa-miR-520e-3p, hsa-miR-5699-3p, hsa-miR-150-5p, hsa-miR-4768-3p, hsa-miR-4753-3p, hsa-miR-3678-5p, hsa-miR-6499-3p, hsa-miR-3913-5p, hsa-miR-3165, hsa-let-7d-5p, hsa-miR-15b-5p, hsa-miR-32-3p, hsa-miR-1304-5p, hsa-miR-372-3p, hsa-miR-4793-3p, hsa-miR-6513-5p, hsa-miR-2467-3p, hsa-let-7g-5p, hsa-miR-6785-5p, hsa-miR-1293,
hsa-miR-526b-3p, hsa-miR-6883-5p, hsa-miR-6745, hsa-miR-6742-5p, hsa-miR-6893-5p, hsa-miR-139-3p, hsa-miR-4524a-3p, hsa-miR-302a-3p, hsa-miR-4421, hsa-miR-6779-5p, hsa-miR-595, hsa-miR-365b-3p, hsa-miR-216b-5p, hsa-miR-197-3p, hsa-miR-365a-3p, hsa-miR-302f, hsa-miR-520c-3p, hsa-miR-1273h-5p, hsa-miR-19a-3p, hsa-miR-329-3p, hsa-miR-3151-5p, hsa-miR-1228-3p
